# OSTF1

Organism: Homo sapiens
Source: Harmonizome dataset Pathway Commons Protein-Protein Interactions
Set type: interacting protein
Association: protein-protein associations from low-throughput or high-throughput protein-protein interaction data
Measurement: association by data aggregation

osteoclast stimulating factor 1. Osteoclast-stimulating factor-1 is an intracellular protein produced by osteoclasts that indirectly induces osteoclast formation and bone resorption (Reddy et al., 1998 [PubMed 10092216]).[supplied by OMIM, Mar 2008] (NCBI Entrez Gene Database, 26578)

Genes (20):
- ACTB (actin beta)
- MED28 (mediator complex subunit 28)
- CBL (Cbl proto-oncogene)
- UBC (ubiquitin C)
- ADI1 (acireductone dioxygenase 1)
- EXT1 (exostosin glycosyltransferase 1)
- APP (amyloid beta precursor protein)
- FABP4 (fatty acid binding protein 4)
- GAPDH (glyceraldehyde-3-phosphate dehydrogenase)
- ELAVL1 (ELAV like RNA binding protein 1)
- KHDRBS1 (KH RNA binding domain containing, signal transduction associated 1)
- NUDCD2 (NudC domain containing 2)
- FASLG (Fas ligand)
- HTT (huntingtin)
- NRF1 (nuclear respiratory factor 1)
- CLEC3B (C-type lectin domain family 3 member B)
- SMN2 (survival of motor neuron 2, centromeric)
- CLNS1A (chloride nucleotide-sensitive channel 1A)
- MAPK6 (mitogen-activated protein kinase 6)
- SRC (SRC proto-oncogene, non-receptor tyrosine kinase)

Link: http://www.ncbi.nlm.nih.gov/gene/26578
